Gene list: acute endometritis
Species: Homo sapiens
Database: Harmonizome dataset DISEASES Text-mining Gene-Disease Association Evidence Scores
Set type: disease
Association: gene-disease associations from automated text-mining of biomedical literature
Measurement: association by text-mining

Genes (14):
PTGIS, PTGS2, PGF, PTGIR, SDC1, TBX1, ITGAL, CD79A, GUSB, HLA-B, NGF, CXCL8, GNRH1, MPO
